Organism: Caenorhabditis elegans
Source: Gene Ontology annotations
Aspect: molecular function
Evidence codes: IBA biological aspect of ancestor; IDA direct assay; IEA electronic annotation; TAS traceable author statement

Genes annotated directly (8):
- unc-119 (Protein unc-119): enables, TAS PMID:22085962; IBA
- let-23 (Receptor tyrosine-protein kinase let-23;receptor protein-tyrosine kinase): enables, IDA PMID:29358026
- lbp-8 (Fatty acid-binding protein homolog 8): enables, TAS PMID:10693745; IEA
- F07F6.7 (Apolipoprotein L, 1): enables, IEA; IBA
- fis-2 (FIS1-related protein fis-2): enables, IBA
- fis-1 (FIS1-related protein fis-1): enables, IBA
- tex-2 (SMP-LTD domain-containing protein): enables, IEA; IBA
- F07F6.8 (Apolipoprotein L3-like): enables, IEA; IBA

Genes annotated directly: enables, IEA (46):
C05C9.1, C06E8.5, C06G1.1, C07G3.10, C55C3.1, cert-1, dsc-4, EEED8.2, esyt-2, F01G10.10, F10D11.6, F44A2.3, F54H5.14, far-1, far-2, far-3, far-4, far-5, far-6, far-7, far-8, gei-1, ghi-1, K02D3.2, lbp-1,
lbp-2, lbp-3, lbp-4, lbp-5, lbp-6, lbp-7, lbp-9, lea-1, nrf-5, obr-1, obr-2, obr-3, obr-4, pdzd-8, perm-5, strl-1, strt-10, strt-7, T19C3.5, tag-340, ZC513.2

Further genes annotated to more specific terms (146):
- acbp-1 (Acyl-CoA-binding protein homolog 1)
- acbp-3 (Acyl-CoA-binding protein homolog 3)
- acbp-4 (ACB domain-containing protein)
- acbp-5 (Acyl-CoA-binding domain-containing protein 6)
- acbp-6 (ACB domain-containing protein)
- acbp-7 (ACB domain-containing protein)
- acbp-8 (ACB domain-containing protein)
- acdh-11 (Acyl-CoA dehydrogenase family member 11)
- acdh-12 (Very long-chain specific acyl-CoA dehydrogenase, mitochondrial)
- acox-1.1 (Acyl-coenzyme A oxidase acox-1.1)
- acox-1.2 (Acyl-coenzyme A oxidase acox-1.2)
- acox-1.3 (Acyl-coenzyme A oxidase acox-1.3)
- acox-1.4 (Acyl-coenzyme A oxidase acox-1.4)
- acox-1.5 (putative acyl-coenzyme A oxidase acox-1.5)
- acox-1.6 (Acyl-coenzyme A oxidase)
- acox-3 (Acyl-coenzyme A oxidase acox-3)
- aka-1 (FYVE-type domain-containing protein)
- akt-1 (Serine/threonine-protein kinase akt-1)
- akt-2 (Serine/threonine-protein kinase akt-2)
- amph-1 (Amphiphysin)
- atg-18 (Autophagy-related protein 18)
- atg-2 (Autophagy-related protein 2)
- bbs-5 (BBSome complex member bbs-5)
- ccd-5 (C2 domain-containing protein)
- ced-12 (Cell death abnormality protein 12)
- chin-1 (Chimerin 2)
- chup-1 (Cholesterol uptake protein 1)
- citk-1 (Phorbol-ester/DAG-type domain-containing protein)
- citk-2 (Phorbol-ester/DAG-type domain-containing protein)
- cla-1 (Protein clarinet)
- cnt-1 (ANK_REP_REGION domain-containing protein;Arf-GAP with coiled-coil, ANK repeat and PH domain-containing protein 2;Truncated cnt-1)
- cpna-3 (VWFA domain-containing protein)
- cpna-4 (Copine C-terminal domain-containing protein)
- cpna-5 (Copine family protein 5)
- cyk-4 (Rac GTPase-activating protein 1)
- daf-12 (Nuclear hormone receptor HR3;Nuclear hormone receptor family member daf-12)
- dgk-1 (Diacylglycerol kinase)
- dgk-2 (DAGKc domain-containing protein;Diacylglycerol kinase)
- dgk-4 (Diacylglycerol kinase)
- DH11.5 (C2 domain-containing protein)
- ech-4 (Delta(3),Delta(2)-enoyl-CoA isomerase)
- eea-1 (FYVE-type domain-containing protein)
- efa-6 (Exchange factor for Arf-6)
- epg-6 (Ectopic P granules protein 6)
- epn-1 (ENTH domain-containing protein)
- exoc-7 (Exocyst complex component 7)
- F22G12.4 (ANK_REP_REGION domain-containing protein;FYVE-type domain-containing protein)
- F23H11.4 (Rho-GAP domain-containing protein)
- F48G7.10 (Phorbol-ester/DAG-type domain-containing protein)
- F48G7.9 (Phorbol-ester/DAG-type domain-containing protein)
- F54C8.7 (AH domain-containing protein)
- F54D5.7 (putative glutaryl-CoA dehydrogenase, mitochondrial)
- F55D12.2 (CRAL-TRIO domain-containing protein)
- fer-1 (C2 domain-containing protein;Sperm vesicle fusion protein fer-1)
- fli-1 (Protein flightless-1 homolog)
- gem-4 (Nicotinic receptor-associated protein 1)
- grd-2 (Ground-like domain-containing protein)
- gsnl-1 (Gelsolin-like protein 1)
- heh-1 (Putative protein heh-1)
- hgrs-1 (Hepatocyte growth factor-regulated tyrosine kinase substrate)
- hipr-1 (Huntington interacting protein related 1)
- hum-5 (Unconventional myosin-Id)
- hum-7 (Unconventional myosin-IXa-like)
- ipla-1 (Intracellular phospholipase A1)
- K08E4.2 (Glycolipid transfer protein domain-containing protein)
- K10B4.3 (Protein melted homolog)
- lec-10 (Galectin)
- lec-8 (putative galaptin lec-8)
- lec-9 (Galectin)
- lgg-1 (Protein lgg-1)
- lgg-2 (Protein lgg;Protein lgg-2)
- lpr-2 (LiPocalin-Related protein)
- lst-2 (Lateral signaling target protein 2)
- lst-4 (PX domain-containing protein;Sorting nexin lst-4)
- M04F3.5 (IMD domain-containing protein)
- maa-1 (ACB domain-containing protein)
- manf-1 (Mesencephalic astrocyte-derived neurotrophic factor homolog)
- mec-2 (Band 7 domain-containing protein;Mechanosensory protein 2)
- mtm-1 (Phosphatidylinositol-3,5-bisphosphate 3-phosphatase mtm-1)
- nap-1 (Nucleosome assembly protein 1-like 1)
- ncr-1 (NPC intracellular cholesterol transporter 1 homolog 1)
- ncr-2 (NPC intracellular cholesterol transporter 1 homolog 2)
- nex-2 (Annexin)
- nex-3 (Annexin)
- nex-4 (Annexin)
- nhr-121 (Nuclear hormone receptor family member nhr-121)
- nhr-14 (Nuclear hormone receptor family member nhr-14)
- nhr-69 (Nuclear hormone receptor family member nhr-69)
- npp-11 (Nsp1_C domain-containing protein)
- npp-19 (Nucleoporin NUP35)
- npp-4 (Nucleoporin p58/p45)
- nra-1 (Nicotinic receptor-associated protein 1)
- pcyt-1 (Putative choline-phosphate cytidylyltransferase;choline-phosphate cytidylyltransferase)
- pitp-1 (DDHD domain-containing protein)
- psr-1 (Bifunctional arginine demethylase and lysyl-hydroxylase psr-1;JmjC domain-containing protein)
- R12G8.1 (Phorbol-ester/DAG-type domain-containing protein)
- rgef-1 (Ras guanyl-releasing protein 3)
- rhgf-1 (Guanine nucleotide exchange factor)
- rme-4 (UDENN domain-containing protein)
- rsd-3 (ENTH domain-containing protein)
- scp-1 (Sterol regulatory element-binding protein cleavage-activating protein;WD_REPEATS_REGION domain-containing protein)
- sdpn-1 (SH3 domain-containing protein)
- sec-3 (Exocyst complex component 1)
- sgk-1 (Serine/threonine-protein kinase sgk-1)
- sinh-1 (Stress-activated map kinase-interacting protein 1 homolog)
- sma-1 (Spectrin beta chain)
- snt-1 (C2 domain-containing protein;Synaptotagmin-1)
- snt-2 (Synaptotagmin 2)
- snt-3 (C2 domain-containing protein)
- snt-4 (C2 domain-containing protein)
- snt-5 (C2 domain-containing protein)
- snt-6 (C2 domain-containing protein)
- snt-7 (C2 domain-containing protein)
- snx-1 (PX domain-containing protein)
- snx-27 (Sorting nexin-27)
- snx-3 (Sorting nexin-3)
- spv-1 (F-BAR domain-containing protein;Spermathecal Physiology Variant)
- sue-1 (C2 domain-containing protein)
- T27E4.1 (C2 domain-containing protein)
- tag-138 (ENTH domain-containing protein)
- tag-296 (Glycolipid transfer protein domain-containing protein)
- tmem-24 (C2 domain-containing protein)
- ttr-52 (Transthyretin-like protein 52)
- unc-104 (Kinesin-like protein unc-104)
- unc-11 (Phosphatidylinositol-binding clathrin assembly protein unc-11)
- unc-13 (Phorbol ester/diacylglycerol-binding protein unc-13;Protein kinase C)
- unc-132 (NadR/Ttd14 AAA domain-containing protein)
- unc-31 (Calcium-dependent secretion activator)
- unc-70 (Spectrin beta chain)
- viln-1 (HP domain-containing protein)
- vps-36 (Vacuolar protein-sorting-associated protein 36)
- wdfy-2 (WD repeat and FYVE domain-containing protein 2)
- Y18H1A.11 (choline-phosphate cytidylyltransferase)
- Y25C1A.8 (Zinc finger Ran-binding domain-containing protein 2)
- Y41E3.7 (ACB domain-containing protein;GOLD domain-containing protein;Golgi resident protein GCP60)
- Y47G6A.18 (Golgi phosphoprotein 3 homolog sauron)
- Y54F10AR.1 (Phosphatidylinositol transfer protein N-terminal domain-containing protein)
- Y56A3A.16 (Rubicon Homology domain-containing protein)
- Y57G11C.22 (PRKCA-binding protein)
- Y69A2AL.2 (Phospholipase A2)
- Y71G12B.17 (Phosphatidylinositol transfer protein N-terminal domain-containing protein)
- Y82E9BR.14 (Glycolipid transfer protein domain-containing protein)
- ZC247.1 (63 kDa sperm flagellar membrane protein)
- ZC328.3 (VASt domain-containing protein)
- zfyv-19 (FYVE-type domain-containing protein)
- ZK632.12 (uncharacterized protein)

GO term: lipid binding
Binding to a lipid.
Identifier: GO:0008289
Parent terms: is a binding
Child terms with annotated genes: lipopolysaccharide binding (1); steroid binding (18); fatty acid binding (15); phospholipid binding (94); isoprenoid binding (2); diacylglycerol binding (17); sphingolipid binding (3); glycolipid binding (4); fatty acid derivative binding (12)
